Gene set: PMC10934612__F3
Species: Homo sapiens
Database: Harmonizome dataset PFOCR Pathway Figure Associations 2024
Description: Gene regulation in fatty acid metabolism pathways by GFIPO compared to WEGG (Pathway Figure Optical Character Recognition, )
Study: PMC10934612
Link: https://pfocr.wikipathways.org/figures/PMC10934612__F3.html
Set type: pathway
Association: protein-pathway associations extracted from figures in published literature
Measurement: association by literature curation

Genes (11):
- ACACA (acetyl-CoA carboxylase alpha)
- ADA (adenosine deaminase)
- APOB (apolipoprotein B)
- CAT (catalase)
- CIDEA (cell death inducing DFFA like effector a)
- FASN (fatty acid synthase)
- GPAT4 (glycerol-3-phosphate acyltransferase 4)
- LIPE (lipase E, hormone sensitive type)
- LPA (lipoprotein(a))
- MTTP (microsomal triglyceride transfer protein)
- TG (thyroglobulin)
